Organism: Homo sapiens
Source: Harmonizome dataset DisGeNET Gene-Disease Associations
Set type: disease
Association: gene-disease associations curated from genetic association studies
Measurement: genetic association by data aggregation from genome-wide association and other genetic association studies

Genes (206):
SREBF2, PLA2G2A, GCG, PIK3CA, CLDN7, C5AR1, EPO, PON1, NOX1, APP, HGF, HSPA1A, MMP9, BCHE, NUBP1, GC, AGT, HSPA1B, ESR2, GSK3B, PTH, SOD1, VWF, STAT5A, SERPINA3,
PPARG, PLG, MTHFR, GFAP, KLK6, ADAM17, RASGRF2, HES1, STAT5B, ACHE, CCL2, CBS, PIK3CB, CAV1, CSF2, COX8A, ATF3, GRP, APOC3, MTOR, ARSA, ACE, SLC6A4, FGFR1, GRN,
SYN1, CREB1, DLG4, ICAM1, GPT, NAT2, GATD3, PLEK, MMP2, SDHAF1, IL1B, MASP1, VDR, IL10, CDK5, TXNRD1, BDNF, AIMP2, EGF, KRT6A, SIGMAR1, VEGFA, PIK3CD, AVP, AHSA1,
HFE, KDR, CHRFAM7A, RPS6, RFC1, POLDIP2, SYNM, PHLDB2, TXNIP, SAR1B, PDE9A, SST, IL1A, GFRA1, WASF2, COASY, SNAP25, IGF1, MAPK14, AGER, JAK2, REN, CASP1, PTGS2, IL18,
NOS3, PSEN1, CHIT1, TNF, TXN, MCHR2, HSPA4, RPS6KA3, OCLN, MECP2, SERPINE1, GRIN1, APOB, CD2AP, FLT1, MAP3K5, RPGRIP1L, RIN3, CST3, ACTB, RETREG1, WASF3, RNF19A, KLK4, TRPV4,
NTRK2, EPHA4, LAMC2, FOXP2, RGN, CHAT, GPI, EDN1, CFL2, CHI3L1, NOTCH1, ADRB1, SLC19A1, LOC102724023, SYP, BCL2, CRLS1, MAPK1, CETP, HTR6, TP53, GDNF, FOXO1, CLDN1, LPA,
SPAG16, NFE2L2, SPP1, ESR1, PON2, IAPP, WASF1, ANK1, KL, CHRNA7, ADGRA2, NES, AGTR1, NOTCH3, NMB, SYK, CRP, GABPA, IL4, MAPT, APOE, OXTR, MOAP1, MCIDAS, PTPN1,
GAP43, PTCH1, TP63, CASP3, ADIPOQ, CNTNAP2, FN1, HAMP, PIK3CG, GSTO1, CLU, TGFB1, ADORA2A, FYN, ANGPT4, PRNP, PTCRA, F11, EIF4E, GRAP2, TIMP4, TNFRSF19, TNFSF14, ADM, LCN2,
CRK, SUCLA2, SNCA, RPGRIP1, IL6, GPX1

Set: Dementia, Vascular
Link: https://www.disgenet.org/browser/0/1/0/C0011269
